Cell type: Venous cell, Lung
Species: Mus musculus
Database: CellMarker 2.0
Papers: Generation of Pulmonary Endothelial Progenitor Cells for Cell-based Therapy Using Interspecies Mouse-Rat Chimeras. American journal of respiratory and critical care medicine 2021 (PMID 33705684)
Tissue: Lung
Condition: normal

Marker genes (3):
- Ephb4 (Eph receptor B4): experiment (PMID 33705684)
- Nrp2 (neuropilin 2): experiment (PMID 33705684)
- Nr2f2 (nuclear receptor subfamily 2, group F, member 2): experiment (PMID 33705684)
